Gene set: PMC6825138-41598 2019 52063 MOESM1 ESM.xlsx-8 STRING BP Up-Gene Names 4
Species: Homo sapiens
Database: Enrichr library Rummagene signatures
Study: PMC6825138
Set type: gene sets mined from supplementary tables of open-access papers
Resource: https://rummagene.com/

Labelled up (28):
- PLS1 (plastin 1)
- HNRNPA1L2 (heterogeneous nuclear ribonucleoprotein A1 like 2)
- TXN (thioredoxin)
- HSP90AA1 (heat shock protein 90 alpha family class A member 1)
- H1-1 (H1.1 linker histone, cluster member)
- CORO1A (coronin 1A)
- CYBB (cytochrome b-245 beta chain)
- HSP90AA4P (heat shock protein 90 alpha family class A member 4, pseudogene)
- ANXA1 (annexin A1)
- MYH10 (myosin heavy chain 10)
- HNRNPA1 (heterogeneous nuclear ribonucleoprotein A1)
- HNRNPK (heterogeneous nuclear ribonucleoprotein K)
- HNRNPA2B1 (heterogeneous nuclear ribonucleoprotein A2/B1)
- CLIC1 (CLIC family member 1)
- ITGB2 (integrin subunit beta 2)
- HNRNPA1L3 (heterogeneous nuclear ribonucleoprotein A1 like 3)
- HSPD1 (heat shock protein family D (Hsp60) member 1)
- HSPB1 (heat shock protein family B (small) member 1)
- CHI3L1 (chitinase 3 like 1)
- VCP (valosin containing protein)
- VPS35 (VPS35 retromer complex component)
- HMGB1 (high mobility group box 1)
- ACTN4 (actinin alpha 4)
- ACTN1 (actinin alpha 1)
- S100A8 (S100 calcium binding protein A8)
- RAC2 (Rac family small GTPase 2)
- CLTC (clathrin heavy chain)
- HRG (histidine rich glycoprotein)
